methyltransferase complex (GO:0034708)
Homo sapiens, miEAA, GO Annotations indirect mature

microRNAs (1):
hsa-miR-92a-3p
